Organism: Homo sapiens
Source: Harmonizome dataset DisGeNET Gene-Disease Associations
Set type: disease
Association: gene-disease associations curated from genetic association studies
Measurement: genetic association by data aggregation from genome-wide association and other genetic association studies

Genes (476):
ABCA1, ABCC8, ABO, ACE, ACE2, ACSM3, ACTA2, ACVRL1, ADAMTS13, ADIPOQ, ADM, ADORA1, ADRB1, ADRB2, AGER, AGGF1, AGT, AGTR1, AHSA1, AIF1, AIMP2, AKT1, AKT2, ALB, ALDH2,
ALOX15, ANGPT1, ANGPTL6, ANXA7, APBB3, APLN, APLNR, APOE, APP, APPL1, AQP1, AQP4, ATF4, ATF6, ATG5, AVP, BCL2, BDNF, BECN1, BGN, BIRC2, BNIP3, BRD2, BTBD8, C3,
C5, C5AR1, CALCA, CASP1, CASP3, CASP8, CASP9, CAST, CBS, CCHCR1, CCL13, CCL2, CCL20, CCN1, CCN2, CCR2, CD109, CD163, CD36, CD38, CD44, CD68, CEBPA, CEBPZ, CHRM3,
CLDN3, CLDN5, CLEC4E, CLOCK, CLU, COL3A1, COL4A2, CRK, CRMP1, CRP, CRY2, CRYGD, CSF2, CTNNB1, CTSG, CX3CR1, CXCL1, CXCL10, CXCL3, CXCL8, CXCL9, CXCR4, CYBB, CYP3A4, DAPK2,
DAPK3, DBH, DBP, DCX, DDIT3, DDIT4, DECR1, DENR, DLK1, DNM1L, DOCK8, E2F1, ECI1, ECSCR, EDN1, EDNRA, EDNRB, EGF, EGFR, EGR1, ELN, ENG, ENO2, EPHA4, EPHB2,
EPO, ERBB4, ERLIN1, ERN1, ESR1, F10, F2, F2R, F3, FBN1, FCGR3A, FCGR3B, FCN1, FCN3, FDPS, FES, FGF13, FGF2, FGFR1, FGFR3, FOXE3, FOXO3, FPR2, GABPA, GAP43,
GCLC, GDF2, GFAP, GJA1, GLI1, GLP1R, GLS, GORASP1, GP1BA, GP1BB, GPBAR1, GPER1, GPT, GRAP2, GRIA1, GRIN2B, GRM1, GSK3B, HAMP, HAP1, HBEGF, HCN1, HDAC4, HIF1A, HLA-A,
HMGB1, HMOX1, HP, HPSE, HPX, HSP90AA1, HSPA4, HSPA5, HSPB1, HSPB2, HSPB3, HSPB6, HSPD1, HTR1B, ICAM1, IFNA1, IFNA13, IGF1, IL10, IL17A, IL18, IL1A, IL1B, IL1RN, IL33,
IL6, IL6R, IL7, INTU, IRAK1, IRF9, ITGA2, ITGA2B, ITGB3, ITM2C, ITPR3, JAK2, KAT2A, KCNJ10, KDM6B, KEAP1, KLF4, LAMC2, LAMP1, LCN2, LGALS3, LIMK1, LOC102724560, LOX, LRPAP1,
LYPD4, MANF, MAP2, MAP2K1, MAP2K7, MAP3K12, MAP3K5, MAP3K7, MAPK1, MAPK14, MAPK3, MAPK8, MAPK8IP3, MAPKAP1, MARS1, MAS1, MASP1, MASP2, MAT2A, MBP, MBTPS1, MC1R, MEFV, MET, MFAP5,
MIF, MLKL, MMEL1, MMP1, MMP10, MMP12, MMP13, MMP2, MMP3, MMP7, MMP9, MNT, MOCOS, MOK, MPG, MPO, MPRIP, MRC1, MRS2, MSR1, MST1, MTHFR, MTOR, MYC, MYD88,
MYH11, MYLK, NEFH, NEFL, NET1, NEXN, NFE2L2, NGB, NGEF, NLK, NLRP3, NOS2, NOS3, NOTCH1, NOX4, NPPB, NPY, NQO1, NR2C2, NR5A2, NRG1, NRN1, NTN1, NTRK2, NUCB2,
OCA2, OCLN, OLR1, OR10A4, P2RX7, PANX1, PCLAF, PCMT1, PCSK1, PDE4A, PDGFRB, PDP1, PEA15, PELI1, PHB2, PIK3CA, PIK3CB, PIK3CD, PIK3CG, PINK1, PKD1, PLA2G1B, PLA2G2A, PLA2G6, PLA2G7,
PLAT, PLCD1, PLXNB1, POLDIP2, POLDIP3, POSTN, PPARG, PPP1R2C, PPP6R3, PRDX1, PRDX2, PRKAA1, PRKAA2, PRKAB1, PRKG1, PRKN, PRRX1, PRRX2, PTCH1, PTEN, PTGER4, PTGS1, PTGS2, PTK2, PTK2B,
PTPA, RAB34, RABGEF1, RALBP1, RAP1A, RELA, REN, RIOX1, RIOX2, RIPK1, RIPK3, RNF19A, RNPEP, ROCK1, ROCK2, ROMO1, ROS1, RPS6KA5, RXFP1, RYR1, S100A1, S100A12, S100B, S1PR1, S1PR4,
SARDH, SCARA5, SDHB, SDS, SELENBP1, SELENOP, SELP, SERPINA3, SERPINE1, SETD2, SGSM3, SHBG, SHH, SIRT1, SIRT3, SIRT6, SLA2, SLC25A15, SLC2A1, SLC30A3, SLC9A1, SMAD3, SMAD4, SMCP, SMUG1,
SOD1, SOD2, SORD, SOX17, SPP1, SPTAN1, SRA1, SSRP1, ST8SIA2, STAT3, SYN1, SYT1, TACR1, TARDBP, TAT, TBL1X, TERF2IP, TFPI, TGFB2, TGFB3, TGFBR1, TGFBR2, TGFBR3, TH, THBD,
THSD1, TIMP1, TIMP3, TJP1, TLR2, TLR3, TLR4, TLR7, TM7SF2, TMBIM6, TNC, TNF, TNFRSF1A, TNFSF12, TNNI3, TP53, TRAF2, TRAF6, TRAPPC9, TREM1, TRH, TRIM27, TRPM4, TSPAN33, TSPO,
TTR, TXNIP, UCP2, UCP3, UGCG, UNC5B, UQCRFS1, UTRN, UTS2, VASP, VCAM1, VDR, VEGFA, VIP, VTN, VWF, WNK1, WNK2, WNT1, XIAP, XYLT2, YAP1, ZC4H2, ZFP36, ZGPAT,
ZMYM2

Set: Subarachnoid Hemorrhage
Hemorrhage occurring between the arachnoid mater and the pia mater. (Human Phenotype Ontology, HP_0002138)
Link: https://www.disgenet.org/browser/0/1/0/C0038525
